negative regulation of cardiac muscle tissue regeneration (GO:1905179)
Mus musculus, miEAA, GO Annotations indirect mature

microRNAs (12):
- mmu-miR-10b-5p
- mmu-miR-1192
- mmu-miR-221-3p
- mmu-miR-222-3p
- mmu-miR-223-3p
- mmu-miR-291a-3p
- mmu-miR-291b-3p
- mmu-miR-294-3p
- mmu-miR-295-3p
- mmu-miR-302d-3p
- mmu-miR-495-3p
- mmu-miR-503-5p
